CoA-transferase activity
Homo sapiens, Gene Ontology annotations

Catalysis of the transfer of a coenzyme A (CoA) group from one compound (donor) to another (acceptor).

Identifier: GO:0008410
Parent terms: is a transferase activity, transferring sulphur-containing groups
Child terms with annotated genes: succinyl-CoA:3-oxo-acid CoA-transferase activity (2); acetate CoA-transferase activity (1); propionate CoA-transferase activity (1); succinate-hydroxymethylglutarate CoA-transferase activity (1)
Aspect: molecular function
Evidence codes: IEA electronic annotation

Genes annotated directly (3):
- SUGCT (succinyl-CoA:glutarate-CoA transferase): enables, IEA
- OXCT2 (3-oxoacid CoA-transferase 2): enables, IEA
- OXCT1 (3-oxoacid CoA-transferase 1): enables, IEA

Further genes annotated to more specific terms (2):
- ACSM3 (acyl-CoA synthetase medium chain family member 3)
- ACAA1 (acetyl-CoA acyltransferase 1)
